MAFF_K562_hg19_1 (part 2 of 2)
Homo sapiens, Harmonizome dataset ENCODE Transcription Factor Binding Site Profiles

Set type: transcription factor binding site profile
Association: gene-transcription factor binding site profile associations by binding of transcription factor near transcription start site of gene in cell line
Measurement: transcription factor DNA-binding by ChIP-seq

Genes, continued:
MIR92A1, MIR93, MIR933, MIR934, MIR942, MIRLET7D, MIS18A, MKKS, MKLN1, MLEC, MLH1, MLLT10, MLLT11, MLLT6, MLST8, MMAB, MMACHC, MMADHC, MME, MMP13, MMP19, MMP9, MMRN2, MMS22L, MNAT1,
MND1, MNS1, MNT, MOB1A, MOB1B, MOCOS, MOCS2, MOCS3, MON1A, MON1B, MORC3, MORF4L1, MORF4L2, MORN1, MOSPD3, MOV10, MPC2, MPHOSPH10, MPRIP, MPV17, MPV17L2, MR1, MRC2, MRE11, MREG,
MRFAP1L1, MRI1, MRM1, MROH6, MROH7, MROH7-TTC4, MROH8, MRPL1, MRPL10, MRPL11, MRPL12, MRPL15, MRPL17, MRPL18, MRPL2, MRPL22, MRPL24, MRPL34, MRPL35, MRPL4, MRPL41, MRPL42, MRPL46, MRPL52, MRPL53,
MRPL55, MRPL57, MRPS11, MRPS14, MRPS16, MRPS18A, MRPS18C, MRPS21, MRPS22, MRPS23, MRPS24, MRPS25, MRPS27, MRPS28, MRPS30, MRPS33, MRPS7, MRTFB, MRTO4, MS4A12, MS4A3, MSANTD3, MSANTD4, MSH2, MSH3,
MSH4, MSH6, MSMO1, MSN, MSRB1, MST1, MST1P2, MST1R, MT1X, MTCH1, MTCP1, MTDH, MTERF2, MTERF3, MTFP1, MTFR1L, MTFR2, MTG2, MTHFD1, MTHFR, MTHFSD, MTIF3, MTLN, MTM1, MTMR11,
MTMR14, MTMR2, MTMR4, MTMR8, MTNAP1, MTPAP, MTPN, MTR, MTREX, MTRF1L, MTX1, MUS81, MUTYH, MVK, MXI1, MYBL2, MYBPHL, MYC, MYCN, MYEOV, MYG1, MYH10, MYL12A, MYL12B, MYL4,
MYL6, MYL6B, MYLK-AS1, MYLK4, MYO18A, MYO18B, MYO19, MYO1F, MYO1H, MYO9A, MYO9B, MYOG, MYOT, MYSM1, MYT1, N4BP1, N4BP2, N4BP2L2, NAA15, NAA16, NAA25, NAA35, NAA38, NAA80, NACC1,
NADK, NADSYN1, NAGPA, NAIF1, NAMPT, NANP, NAPB, NAPEPLD, NAT10, NAXD, NBAS, NBEAL1, NBN, NBPF1, NBPF10, NBR1, NBR2, NCAPG, NCAPG2, NCKAP1L, NCLN, NCOA3, NCOA4, NCOA7, NCR2,
NCR3LG1, NCSTN, NDC80, NDE1, NDFIP1, NDRG2, NDST2, NDUFA11, NDUFA5, NDUFA7, NDUFA9, NDUFAB1, NDUFAF4, NDUFAF6, NDUFAF7, NDUFB1, NDUFB10, NDUFB9, NDUFC1, NDUFC2, NDUFC2-KCTD14, NDUFS2, NDUFS3, NDUFS4, NDUFS5,
NDUFV2, NEAT1, NEBL, NECAB3, NECAP1, NECAP2, NECTIN2, NEDD8, NEDD8-MDP1, NEFH, NEIL2, NEIL3, NEK1, NEK2, NEK5, NEK8, NEK9, NEMP1, NES, NEU1, NEURL2, NF2, NFATC2, NFATC3, NFE2,
NFE2L1, NFE2L2, NFIA, NFIL3, NFKBIB, NFKBIL1, NFX1, NFYC, NGB, NGDN, NGLY1, NHERF1, NHLH1, NHLRC2, NHLRC3, NHSL3, NIBAN1, NIF3L1, NIFK, NIP7, NIPBL, NIT2, NKAPD1, NKIRAS1, NKIRAS2,
NKRF, NKTR, NKX1-2, NLE1, NLK, NLN, NLRP11, NLRP14, NLRP4, NMD3, NME1, NME1-NME2, NME4, NME6, NME7, NME8, NME9, NMI, NMNAT1, NMNAT3, NMRAL1, NMRAL2P, NMRK1, NMU, NNMT,
NNT, NOA1, NOC3L, NOCT, NOL11, NOL3, NOL8, NOL9, NOLC1, NONO, NOP14, NOP14-AS1, NOP16, NOP53, NOP56, NOP58, NOS3, NOSIP, NPAS4, NPAT, NPBWR2, NPC1, NPC2, NPFF, NPHP1,
NPHP4, NPLOC4, NPM1, NPPA-AS1, NPPB, NPRL3, NPTN, NPY1R, NQO1, NR1D1, NR1D2, NR1H2, NR1H3, NR1I2, NR2C2, NR3C2, NR4A1, NR4A2, NR4A3, NR6A1, NRBF2, NRDC, NRDE2, NRF1, NRG4,
NRN1L, NSA2, NSDHL, NSFL1C, NSL1, NSMAF, NSMCE1, NSRP1, NSUN3, NSUN6, NT5C2, NT5DC1, NT5M, NTAQ1, NTHL1, NTMT1, NTNG1, NTRK1, NUAK1, NUBP1, NUBP2, NUCB1, NUCKS1, NUCLEOLIN, NUDCD1,
NUDCD2, NUDT12, NUDT13, NUDT15, NUDT18, NUDT19, NUDT2, NUDT21, NUDT4, NUDT4B, NUDT6, NUDT7, NUDT9, NUF2, NUMA1, NUMB, NUMBL, NUP107, NUP133, NUP155, NUP160, NUP205, NUP210, NUP210L, NUP214,
NUP35, NUP37, NUP43, NUP62CL, NUP85, NUP98, NUSAP1, NVL, NXF1, NXN, NXPE1, NXPE3, NXT2, NYAP2, NYNRIN, NYX, OAT, OBI1, OBSL1, OCA2, OCIAD1, OCRL, ODAD3, ODAD4, ODC1,
ODF4, ODR4, OFD1, OGA, OGFOD1, OGFOD2, OGN, OGT, OIP5, OIP5-AS1, OLFML3, OLMALINC, OMA1, OPA3, OPHN1, OPN3, OPN5, OR10A3, OR10S1, OR1J1, OR1S1, OR2A2, OR2F2, OR2T10, OR2Z1,
OR4K17, OR4K2, OR4K5, OR4M2, OR51A7, OR51B5, OR51G1, OR51T1, OR52A1, OR52A5, OR52M1, OR56A5, OR5AN1, OR5AU1, OR8B12, OR8B2, OR8B3, OR8B4, OR8B8, OR8D1, OR8D4, OR8G1, OR8G2P, OR8G5, OR9A2,
ORAI2, ORC1, ORC5, ORMDL1, OS9, OSBP, OSBPL11, OSBPL9, OSCP1, OSER1, OSGIN1, OSR2, OSTC, OSTF1, OSTM1, OTUD3, OTUD4, OTUD6B, OTUD7B, OTULIN, OXNAD1, OXSM, OXSR1, P2RX4, P2RX6,
P2RY1, P3H3, P4HA1, PA2G4, PA2G4P4, PAAF1, PABIR1, PABIR3, PABPN1, PADI4, PAFAH1B3, PAFAH2, PAICS, PAIP2, PAK1IP1, PAK6, PALM3, PALMD, PAM16, PAN2, PAN3, PAN3-AS1, PANK3, PANX2, PANX3,
PAPOLG, PAPPA, PAPSS2, PAQR3, PARD6B, PARK7, PARN, PARP1, PARP16, PARP2, PARP4, PARPBP, PART1, PATL1, PAXBP1, PAXBP1-AS1, PAXIP1, PBK, PBLD, PCBD2, PCBP1, PCBP1-AS1, PCBP2, PCBP3, PCDHA5,
PCDHB16, PCDHB17P, PCED1B, PCF11, PCGF5, PCIF1, PCK1, PCMTD1, PCNA, PCNA-AS1, PCNP, PCNT, PCNX3, PCNX4, PCYOX1L, PCYT1A, PCYT1B, PCYT2, PDAP1, PDCD4, PDCD6IP, PDCL, PDCL2, PDCL3, PDE11A,
PDE12, PDE3B, PDE4A, PDE4D, PDE6C, PDE7A, PDK1, PDLIM1, PDLIM5, PDRG1, PDS5A, PDXDC1, PDXDC2P-NPIPB14P, PDXK, PDZD11, PEBP1, PEMT, PET100, PEX12, PEX13, PEX2, PEX5L, PEX6, PF4V1, PFAS,
PFDN4, PFKFB1, PFKFB2, PFN1, PFN2, PGAM1, PGAP1, PGAP2, PGBD1, PGCKA1, PGD, PGGT1B, PGK1, PGLS, PGRMC2, PGS1, PHB1, PHB2, PHC2, PHF12, PHF13, PHF14, PHF19, PHF21A, PHGR1,
PHKA1, PHKA2, PHKB, PHLDA1, PHLDA2, PHOSPHO2, PHOSPHO2-KLHL23, PHRF1, PHTF1, PHTF2, PI4K2A, PI4KA, PI4KB, PIAS2, PIAS4, PIBF1, PIF1, PIGB, PIGL, PIGM, PIGN, PIGU, PIGV, PIGW, PIGX,
PIH1D2, PIK3C2B, PIK3C3, PIK3CA, PIK3R2, PIK3R3, PIKFYVE, PIM1, PIM2, PIN4, PINK1, PIP4K2A, PIP4K2B, PIP4K2C, PIP4P1, PIP4P2, PIR, PIR-FIGF, PITHD1, PITPNA, PITX2, PJA2, PKD1L2, PKIB, PKIG,
PKLR, PKM, PKMYT1, PKN2, PKNOX1, PLA1A, PLA2G12A, PLA2G4A, PLA2G4F, PLA2G6, PLAAT4, PLAGL2, PLBD1, PLBD2, PLD3, PLEKHA3, PLEKHA5, PLEKHA8, PLEKHA8P1, PLEKHB2, PLEKHG2, PLEKHH3, PLEKHM2, PLEKHO2, PLK1,
PLK3, PLN, PLOD1, PLOD3, PLPP2, PLRG1, PLS1, PLSCR1, PLSCR2, PLSCR5, PLTP, PLXDC1, PLXNB2, PM20D1, PMF1, PMF1-BGLAP, PMFBP1, PML, PMP22, PMPCB, PMS1, PMVK, PNCK, PNISR, PNKP,
PNLIP, PNN, PNO1, PNPLA4, PNPLA7, PNPO, PNPT1, PNRC1, PNRC2, POC1B, POC1B-GALNT4, POC5, POFUT1, POGK, POGLUT1, POGLUT3, POLA2, POLB, POLD1, POLDIP3, POLE3, POLG, POLG2, POLH, POLM,
POLR1A, POLR1B, POLR1C, POLR1F, POLR1G, POLR2A, POLR2B, POLR2E, POLR2K, POLR2L, POLR3A, POLR3B, POLR3D, POLR3E, POLR3G, PON2, POP1, POP7, POPDC3, POR, POT1, POU1F1, POU2F3, POU4F1, PPA1,
PPAN, PPAN-P2RY11, PPAT, PPBPP2, PPCDC, PPEF2, PPFIA3, PPFIA4, PPFIBP1, PPHLN1, PPIA, PPIB, PPID, PPIE, PPIF, PPIG, PPIH, PPIL2, PPIL3, PPL, PPM1B, PPM1G, PPM1H, PPM1K, PPM1L,
PPP1CA, PPP1CB, PPP1R12B, PPP1R12C, PPP1R13L, PPP1R14B, PPP1R14D, PPP1R15A, PPP1R2, PPP1R21, PPP1R26, PPP1R27, PPP1R3D, PPP1R3E, PPP1R8, PPP1R9B, PPP2CA, PPP2R2A, PPP2R3C, PPP2R5A, PPP2R5B, PPP3CB, PPP3CC, PPP3R1, PPP4R1,
PPP4R3B, PPP6R1, PPP6R3, PPWD1, PQBP1, PRAME, PRC1, PRCC, PRCP, PRDM1, PRDM10, PRDM10-DT, PRDM15, PRDM4, PRDM8, PRDX1, PRDX2, PRDX3, PRDX5, PRDX6, PRECSIT, PRELID2, PREPL, PRG3, PRH1-PRR4,
PRIM1, PRIMPOL, PRKAA1, PRKAB1, PRKAG1, PRKAG2, PRKAR1B, PRKAR2B, PRKCI, PRKCQ, PRKCSH, PRKDC, PRMT1, PRMT5, PRO0611, PROP1, PRORP, PROSER1, PROSER3, PRPF18, PRPF19, PRPF31, PRPF38A, PRPF39, PRPF40A,
PRPF40B, PRPS2, PRPSAP1, PRR11, PRR12, PRR14, PRR19, PRRC1, PRRG2, PRRT1, PRRT3, PRSS37, PRTFDC1, PRXL2B, PSAP, PSCA, PSD, PSG10P, PSIP1, PSMA1, PSMA3, PSMA4, PSMA5, PSMA6, PSMB1,
PSMB2, PSMB3, PSMB5, PSMB6, PSMB7, PSMC1, PSMC2, PSMC3, PSMC4, PSMC5, PSMC6, PSMD1, PSMD10, PSMD11, PSMD12, PSMD13, PSMD14, PSMD2, PSMD3, PSMD4, PSMD5, PSMD7, PSMD8, PSMD9, PSME2,
PSME3IP1, PSME4, PSMF1, PSMG1, PSMG2, PSPH, PSRC1, PTCD2, PTCD3, PTCHD4, PTDSS1, PTEN, PTGES3, PTGFRN, PTGR2, PTH, PTK2, PTK2B, PTOV1, PTP4A2, PTPN1, PTPN11, PTPN2, PTPN21, PTPN3,
PTPN4, PTPN7, PTPN9, PTPRC, PTPRVP, PTRH2, PTRHD1, PTS, PTTG1, PUDP, PUF60, PUM1, PUM2, PUM3, PURA, PURB, PURG, PUS10, PUS3, PUS7, PUS7L, PVT1, PXT1, PYCARD, PYGL,
PYGO2, PYROXD1, PYY2, QKI, QPCT, QPCTL, QRFP, QRICH1, QRSL1, QSER1, QTMAN, R3HDM1, RAB11B, RAB11FIP1, RAB11FIP3, RAB18, RAB1A, RAB1B, RAB20, RAB21, RAB28, RAB2B, RAB30, RAB33A, RAB33B,
RAB34, RAB35, RAB3A, RAB3GAP1, RAB40C, RAB42, RAB4B, RAB4B-EGLN2, RAB5A, RAB5B, RAB5IF, RABAC1, RABEP2, RABEPK, RABGAP1L, RABGGTA, RABGGTB, RABIF, RABL3, RAD1, RAD21L1, RAD23A, RAD23B, RAD51AP1, RAD51AP2,
RAD51B, RAD54L, RAD54L2, RAD9B, RAF1, RALB, RALBP1, RALY, RAN, RANBP1, RANBP2, RANBP9, RANGAP1, RAPGEF6, RAPH1, RARA, RARB, RASA3, RASAL1, RASAL3, RASGEF1C, RASGRP3, RASGRP4, RASIP1, RASSF3,
RASSF7, RAVER1, RB1, RB1CC1, RBBP4, RBBP5, RBBP6, RBBP7, RBFOX2, RBKS, RBL1, RBM12, RBM12B, RBM12B-AS1, RBM14, RBM14-RBM4, RBM15, RBM17, RBM19, RBM20, RBM23, RBM25, RBM26, RBM26-AS1, RBM27,
RBM33, RBM34, RBM39, RBM4, RBM41, RBM43, RBM45, RBM4B, RBM7, RBM8A, RBMS2, RBMX, RBP5, RBPJ, RCAN3, RCAN3AS, RCC1, RCC1L, RCHY1, RCN2, RCOR3, RCSD1, RDH11, REG1CP, REL,
RELCH, RER1, RESF1, RETREG2, REV1, REX1BD, REXO1, REXO2, REXO4, RFC1, RFC2, RFC5, RFESD, RFFL, RFK, RFLNA, RFWD3, RFX1, RFX2, RGS1, RGS2, RGS5, RHBDD1, RHBDD2, RHBDD3,
RHEB, RHOBTB1, RHOBTB3, RHOC, RHOF, RHOG, RHOH, RHOQ, RHOT1, RIBC1, RIC8B, RICTOR, RIDA, RIF1, RILP, RIMKLA, RIOK2, RIOK3, RIPK2, RIPOR3, RIT1, RITA1, RLIG1, RMI1, RMND1,
RMND5B, RNASE4, RNASE7, RNASEH1, RNASEK, RNASEK-C17orf49, RNASEL, RND1, RNF10, RNF11, RNF121, RNF123, RNF138, RNF146, RNF157, RNF167, RNF168, RNF183, RNF187, RNF207, RNF213, RNF217, RNF217-AS1, RNF26, RNF31,
RNF32, RNF32-DT, RNF41, RNF43, RNF44, RNF5P1, RNF7, RNFT1, RNGTT, RNPC3, RNU11, RNU12, RNU4ATAC, ROM1, ROPN1L, RP1, RP1L1, RP9, RPA2, RPAP3, RPE, RPGRIP1L, RPIA, RPL10, RPL10A,
RPL12, RPL13, RPL13A, RPL13AP5, RPL14, RPL15, RPL17, RPL17-C18orf32, RPL18, RPL18A, RPL19, RPL19P12, RPL22, RPL22L1, RPL23, RPL23A, RPL26, RPL27, RPL27A, RPL28, RPL3, RPL31, RPL34, RPL35, RPL35A,
RPL36A, RPL36A-HNRNPH2, RPL37A, RPL38, RPL39, RPL4, RPL41, RPL6, RPL7A, RPL7L1, RPL9, RPLP0, RPLP1, RPN2, RPP30, RPP38, RPP38-DT, RPPH1, RPRD2, RPS10, RPS10-NUDT3, RPS11, RPS12, RPS13, RPS14,
RPS15, RPS19, RPS2, RPS20, RPS21, RPS23, RPS25, RPS26, RPS27A, RPS27L, RPS28, RPS3A, RPS6, RPS6KA1, RPS6KA5, RPS6KC1, RPS7, RPS8, RPS9, RPSA, RPUSD2, RPUSD3, RRAGA, RRBP1, RREB1,
RRM1, RRM2, RRP12, RRP36, RSAD1, RSBN1, RSBN1L, RSPH14, RSPRY1, RSRC1, RSRC2, RSRP1, RTBDN, RTCA, RTEL1, RTEL1-TNFRSF6B, RTF2, RTL10, RTN3, RTN4, RTN4IP1, RTN4RL2, RTP4, RTRAF, RUBCN,
RUFY3, RUNDC1, RUNX1, RUNX1-IT1, RUNX3, RUSF1, RWDD1, RWDD2B, RYBP, RYR1, S100A1, S100A11, S100A16, S100A2, S100A4, S100A9, S100G, S100PBP, S100Z, SACK1D, SACK1E, SACK1H, SAE1, SAMD1, SAMD8,
SAMD9L, SAMSN1, SAMTOR, SAR1A, SAR1B, SARS1, SART3, SAT1, SAV1, SAXO6, SBDS, SBDSP1, SBNO1, SCAF1, SCAF11, SCAF8, SCAMP1, SCAMP3, SCAMP4, SCAMP5, SCAND1, SCAND2P, SCARNA1, SCARNA13, SCARNA16,
SCARNA17, SCARNA2, SCARNA20, SCFD2, SCGB1C1, SCLT1, SCMH1, SCML2, SCN9A, SCNM1, SCO1, SCO2, SCP2, SCPEP1, SCRN2, SCRN3, SCRT1, SCRT2, SCYL2, SCYL3, SDAD1, SDC3, SDCBP, SDCCAG8, SDE2,
SDF2, SDF2L1, SDHAF3, SDHB, SDS, SDSL, SEC11A, SEC14L1, SEC14L4, SEC22C, SEC23A, SEC24A, SEC24C, SEC24D, SEC61B, SEC61G, SEC63, SECISBP2, SECISBP2L, SECTM1, SEH1L, SEL1L3, SELENOH, SELENOK, SELENOM,
SELENOP, SELENOW, SELPLG, SEM1, SEMA4C, SENP7, SEPHS2, SEPSECS, SEPTIN1, SEPTIN11, SEPTIN12, SEPTIN6, SEPTIN7, SEPTIN7P9, SEPTIN8, SERBP1, SERINC1, SERINC5, SERPINA7, SERPINB5, SERTAD2, SERTAD3, SESN3, SETD1A, SETD1B,
SETD3, SETD5, SETDB1, SETDB2, SF1, SF3B3, SF3B4, SF3B6, SFMBT2, SFSWAP, SFT2D1, SFT2D3, SFXN1, SFXN5, SGK2, SGMS1, SGSM2, SGTA, SGTB, SH2B1, SH2D1A, SH2D2A, SH2D3A, SH2D5, SH2D6,
SH3BGRL2, SH3BGRL3, SH3BP2, SH3BP5, SH3GL1, SH3GLB1, SH3TC2, SHB, SHC1, SHF, SHFL, SHKBP1, SHLD2, SHPRH, SHTN1, SIDT2, SIGLEC12, SIGLEC9, SIL1, SIN3B, SINHCAF, SIRT1, SIRT2, SIRT3, SIRT4,
SIRT5, SIRT7, SIT1, SIX4, SKA2, SKA3, SKAP2, SKIC3, SKIC8, SKIDA1, SKIL, SKP1, SKP2, SLBP, SLC10A3, SLC10A4, SLC10A7, SLC11A2, SLC12A2, SLC13A1, SLC13A3, SLC13A4, SLC15A4, SLC16A10, SLC16A6,
SLC19A2, SLC1A5, SLC20A1, SLC20A2, SLC22A4, SLC22A7, SLC25A1, SLC25A10, SLC25A11, SLC25A12, SLC25A13, SLC25A16, SLC25A17, SLC25A20, SLC25A24, SLC25A25, SLC25A27, SLC25A28, SLC25A3, SLC25A30, SLC25A36, SLC25A37, SLC25A38, SLC25A4, SLC25A40,
SLC25A42, SLC25A46, SLC25A48, SLC25A51, SLC25A52, SLC26A1, SLC26A2, SLC26A4, SLC26A8, SLC29A2, SLC2A1, SLC30A5, SLC30A6, SLC30A8, SLC30A9, SLC31A1, SLC33A2, SLC34A3, SLC35A2, SLC35B1, SLC35B2, SLC35B4, SLC35E2A, SLC35E2B, SLC35F2,
SLC35G2, SLC36A1, SLC36A4, SLC37A4, SLC38A2, SLC38A6, SLC38A8, SLC38A9, SLC39A1, SLC39A11, SLC39A13, SLC39A14, SLC39A8, SLC39A9, SLC3A2, SLC40A1, SLC41A1, SLC43A1, SLC44A5, SLC45A3, SLC45A4, SLC48A1, SLC49A3, SLC4A1AP, SLC4A2,
SLC50A1, SLC5A11, SLC5A12, SLC60A2, SLC66A1, SLC66A3, SLC68A1, SLC6A13, SLC6A19, SLC6A6, SLC6A8, SLC6A9, SLC75A1, SLC7A11, SLC7A2, SLC7A5, SLC7A7, SLC7A8, SLC9A8, SLC9B1, SLC9C2, SLEAR, SLFN12, SLFN14, SLFN5,
SLIRP-OT1, SLITRK2, SLTM, SLU7, SLX4IP, SMAD2, SMAD3, SMAD5, SMAD5-AS1, SMAD6, SMAP2, SMARCA5, SMARCAD1, SMARCAL1, SMARCC1, SMARCC2, SMARCD1, SMARCD2, SMARCE1, SMC1A, SMC3, SMC4, SMC6, SMCHD1, SMCO4,
SMG5, SMG7, SMG7-AS1, SMG8, SMG9, SMIM12, SMIM14, SMIM15, SMIM19, SMIM20, SMIM26, SMIM3, SMIM9, SMURF1, SMYD1, SNAI3, SNAP29, SNCG, SND1, SNHG1, SNHG12, SNHG15, SNHG20, SNHG29, SNHG3,
SNHG32, SNHG4, SNHG5, SNHG7, SNHG8, SNHG9, SNORA1, SNORA10, SNORA11B, SNORA13, SNORA14B, SNORA15, SNORA16A, SNORA16B, SNORA17A, SNORA17B, SNORA18, SNORA21, SNORA24, SNORA26, SNORA29, SNORA33, SNORA3A, SNORA3B, SNORA4,
SNORA40, SNORA44, SNORA48, SNORA50C, SNORA52, SNORA57, SNORA61, SNORA63, SNORA64, SNORA65, SNORA67, SNORA68, SNORA70, SNORA71A, SNORA71C, SNORA74A, SNORA78, SNORA79, SNORA8, SNORA80B, SNORA81, SNORA9, SNORD100, SNORD101, SNORD103A,
SNORD104, SNORD105, SNORD110, SNORD12, SNORD12B, SNORD12C, SNORD139, SNORD15B, SNORD16, SNORD17, SNORD18A, SNORD18B, SNORD18C, SNORD19, SNORD19B, SNORD1A, SNORD1B, SNORD1C, SNORD2, SNORD22, SNORD24, SNORD25, SNORD26, SNORD27, SNORD28,
SNORD29, SNORD30, SNORD31, SNORD32A, SNORD33, SNORD34, SNORD35A, SNORD35B, SNORD36A, SNORD36B, SNORD36C, SNORD38A, SNORD38B, SNORD42A, SNORD42B, SNORD43, SNORD44, SNORD45A, SNORD45B, SNORD45C, SNORD46, SNORD47, SNORD48, SNORD49A, SNORD49B,
SNORD4A, SNORD4B, SNORD5, SNORD50A, SNORD50B, SNORD52, SNORD54, SNORD55, SNORD56, SNORD57, SNORD58A, SNORD58B, SNORD60, SNORD61, SNORD68, SNORD69, SNORD72, SNORD74, SNORD75, SNORD76, SNORD77, SNORD78, SNORD79, SNORD80, SNORD81,
SNORD82, SNORD83A, SNORD83B, SNORD88C, SNORD93, SNORD96B, SNORD99, SNPH, SNRK, SNRNP200, SNRNP48, SNRNP70, SNRPA1, SNRPD2, SNRPE, SNRPG, SNTA1, SNU13, SNW1, SNX1, SNX16, SNX2, SNX24, SNX29, SNX29P2,
SNX33, SNX5, SNX9, SOCS2, SOCS4, SOCS5, SOCS7, SOD1, SOD2, SON, SORD, SORT1, SOS1, SOX12, SP1, SP140, SP2, SP4, SPAG16, SPAG5, SPAG5-AS1, SPAG7, SPAG9, SPART-AS1, SPAST,
SPATA16, SPATA2, SPATA24, SPATA33, SPATC1, SPATC1L, SPATS2, SPC24, SPDL1, SPDYC, SPEF1, SPG7, SPHK2, SPIN1, SPIN2A, SPIN2B, SPINDOC, SPIRE2, SPMIP3, SPMIP8, SPN, SPOCK1, SPOP, SPOPL, SPPL2A,
SPRED1, SPRTN, SPRYD3, SPRYD4, SPSB3, SPTA1, SPTB, SPTLC2, SPTSSA, SPTY2D1, SRCAP, SREK1, SREK1IP1, SRFBP1, SRGAP3, SRGN, SRL, SRP19, SRP54, SRP68, SRP72, SRPK1, SRPK2, SRPRA, SRRM2,
SRRT, SRSF1, SRSF10, SRSF11, SRSF2, SRSF3, SRSF4, SRSF7, SRSF8, SRXN1, SS18, SS18L2, SSBP1, SSBP2, SSBP3, SSC5D, SSH1, SSR1, SSR3, SSR4, SSU72, SSX1, SSX2IP, SSX5, SSX6P,
ST13, ST3GAL2, ST3GAL3, ST3GAL5, ST6GALNAC1, ST7, ST7-AS1, ST7-OT4, ST7L, STAM, STAMBP, STAR, STARD10, STARD3NL, STARD7, STARD9, STAT2, STAT3, STAT5A, STAT5B, STAT6, STATH, STAU1, STAU2, STEEP1,
STIL, STIM1, STIM2, STIP1, STK11, STK11IP, STK26, STK3, STK35, STK38L, STK4, STK40, STMN1, STMP1, STN1, STON2, STRA13, STRADB, STRIP1, STRIP2, STRN3, STUM, STX11, STX2, STX3,
STX4, STX6, STX7, STXBP3, STXBP4, STXBP5, STXBP6, STYK1, STYX, STYXL1, SUCLG1, SUCO, SUDS3, SUFU, SUGP1, SUGP2, SUGT1, SULT1A2, SULT1C5P, SUMO3, SUOX, SUPT16H, SUPT3H, SUPT4H1, SUPT5H,
SUPT6H, SUPT7L, SUV39H1, SUZ12, SVIP, SWI5, SWSAP1, SWT1, SYCP2L, SYF2, SYK, SYN1, SYNGR2, SYNGR3, SYNGR4, SYNJ1, SYNRG, SYPL1, SYT14, SYT17, SYT2, SYT5, SYT7, SYVN1, SZRD1,
SZT2, TAAR9, TAB2, TAB3, TADA3, TAF11, TAF12, TAF13, TAF15, TAF1A, TAF1B, TAF1D, TAF2, TAF3, TAF4B, TAF6, TAF7, TAL1, TALDO1, TAMM41, TANGO2, TAOK1, TAOK2, TAPT1, TARDBP,
TARS1, TARS2, TAS1R1, TAS2R40, TAS2R8, TASOR2, TATDN1, TATDN3, TAX1BP1, TBC1D10B, TBC1D10C, TBC1D15, TBC1D17, TBC1D19, TBC1D20, TBC1D22A, TBC1D22B, TBC1D2B, TBCA, TBCC, TBCE, TBK1, TBL1X, TBL2, TBP,
TBX10, TBX18, TBX19, TBX3, TCAF1, TCAIM, TCEAL8, TCEANC2, TCERG1, TCF12, TCF3, TCHH, TCN1, TCP1, TCP10L, TCP11L2, TCTN1, TCTN2, TDG, TDP2, TDRD10, TDRD3, TEAD1, TEC, TECPR1,
TEDC2, TEFM, TEKT4P2, TENT5C, TERC, TES, TET1, TEX15, TEX19, TEX21P, TEX261, TEX38, TEX47, TEX9, TFAP4, TFB1M, TFG, TFPI, TFPI2, TFPT, TFR2, TFRC, TGFBR3, TGFBRAP1, TGIF2,
TGIF2-RAB5IF, TGIF2LX, TGOLN2, TGS1, THADA, THAP1, THAP2, THAP5, THAP6, THAP7, THAP7-AS1, THAP8, THAP9, THBS3, THEM4, THG1L, THNSL1, THOC2, THOC6, THSD1P1, THUMPD1, THUMPD2, THUMPD3, TIAL1, TICAM1,
TICRR, TIGD5, TIGD7, TIMM10, TIMM17A, TIMM17B, TIMM21, TIMM22, TIMM29, TIMM44, TIMM9, TINAGL1, TINF2, TIPARP-AS1, TIPE1, TIPIN, TIPRL, TIRAP, TJP1, TK2, TKFC, TKT, TLCD1, TLCD3A, TLCD3B,
TLCD4-RWDD3, TLE2, TLE3, TLN1, TLN2, TLNRD1, TLR6, TM2D2, TM4SF19, TM4SF19-DYNLT2B, TM7SF2, TM9SF1, TM9SF4, TMA16, TMC7, TMCO1, TMCO6, TMED1, TMED3, TMED4, TMED5, TMED9, TMEM102, TMEM106A, TMEM107,
TMEM11, TMEM123, TMEM126A, TMEM127, TMEM140, TMEM144, TMEM150B, TMEM160, TMEM164, TMEM165, TMEM167A, TMEM167B, TMEM17, TMEM170B, TMEM177, TMEM179B, TMEM18, TMEM183A, TMEM183BP, TMEM185B, TMEM192, TMEM198B, TMEM205, TMEM209, TMEM212,
TMEM213, TMEM217, TMEM219, TMEM221, TMEM238, TMEM243, TMEM245, TMEM258, TMEM259, TMEM260, TMEM263, TMEM268, TMEM37, TMEM41B, TMEM43, TMEM44, TMEM53, TMEM59, TMEM60, TMEM64, TMEM68, TMEM69, TMEM79, TMEM86A, TMEM87A,
TMEM9, TMEM91, TMEM92, TMEM98, TMOD3, TMPO, TMPRSS12, TMPRSS3, TMPRSS9, TMSB10, TMSB4X, TMT1A, TMT1B, TMTC3, TMUB2, TMX2, TMX2-CTNND1, TMX3, TNFAIP3, TNFAIP8, TNFRSF10A, TNFRSF10A-DT, TNFRSF10B, TNFRSF10C, TNFRSF12A,
TNFRSF17, TNFRSF1A, TNFRSF8, TNFSF9, TNIK, TNNI3, TNPO1, TNPO2, TNPO3, TNRC18, TNRC6A, TNRC6B, TOB2P1, TOE1, TOGARAM1, TOMM20, TOMM34, TOMM40, TOMM5, TOMM6, TOMM7, TOMM70, TOP1MT, TOP2A, TOPBP1,
TOR1AIP1, TOR1AIP2, TOX4, TP53, TP53BP1, TP53BP2, TP53INP1, TP53RK, TPBG, TPD52L1, TPD52L2, TPGS2, TPI1, TPI1P2, TPK1, TPMT, TPP2, TPR, TPST2, TPT1, TPTEP1, TRA2A, TRABD2A, TRADD, TRAF2,
TRAF4, TRAF5, TRAF6, TRAF7, TRAFD1, TRAIP, TRAK2, TRAP1, TRAPPC12, TRAPPC13, TRAPPC2, TRAPPC3, TRAPPC4, TRAPPC6A, TRAPPC8, TRAPPC9, TRDMT1, TREML2, TREML4, TREX1, TRHR, TRIB1, TRIB2, TRIM23, TRIM24,
TRIM25, TRIM32, TRIM33, TRIM35, TRIM37, TRIM38, TRIM44, TRIM46, TRIM58, TRIM59, TRIM6, TRIM6-TRIM34, TRIM62, TRIM69, TRIP10, TRIP13, TRIP6, TRIQK, TRMT1, TRMT10C, TRMT11, TRMT112, TRMT1L, TRMT2A, TRMT2B,
TRMT44, TRMT5, TRMT61B, TRMU, TRNAU1AP, TROAP, TRPC4AP, TRPM7, TRPS1, TRPV3, TRPV4, TRUB1, TRUB2, TSACC, TSC2, TSC22D1, TSC22D2, TSEN2, TSGA10, TSHR, TSKU, TSLIG1, TSLIG2, TSLIG3A, TSN,
TSNAX, TSNAX-DISC1, TSPAN14, TSPAN17, TSPAN31, TSPAN4, TSPAN6, TSPAN8, TSPOAP1, TSPYL1, TSPYL4, TSPYL6, TSR1, TSR2, TSSK4, TTC13, TTC14, TTC17, TTC21A, TTC21B, TTC22, TTC23, TTC29, TTC32, TTC33,
TTC36, TTC39C, TTC4, TTC41P, TTC5, TTC9B, TTC9C, TTF1, TTF2, TTI2, TTLL1, TTLL11, TTLL7, TTR, TUBA1A, TUBA1B, TUBA1C, TUBA4A, TUBA4B, TUBB1, TUBB2A, TUBB3, TUBE1, TUBGCP5, TUFM,
TULP2, TUT4, TVP23A, TWF1, TWF2, TXLNB, TXN, TXN2, TXNDC12, TXNDC17, TXNDC2, TXNDC9, TXNIP, TXNL1, TXNRD3, TYMS, TYMSOS, TYW1, TYW1B, TYW3, TYW5, U2AF1, U2AF2, U2SURP, UACA,
UAP1, UBA1, UBA3, UBALD1, UBASH3A, UBB, UBC, UBE2A, UBE2B, UBE2D2, UBE2E1, UBE2F, UBE2F-SCLY, UBE2G2, UBE2H, UBE2K, UBE2L3, UBE2L6, UBE2MP1, UBE2Q2, UBE2S, UBE2T, UBE2Z, UBE4B, UBL4A,
UBL7, UBOX5, UBP1, UBQLN1, UBQLN2, UBQLN4, UBR1, UBR2, UBR3, UBR4, UBXN10, UBXN2A, UBXN2B, UBXN4, UBXN6, UBXN7, UBXN8, UCA1, UCHL3, UCHL5, UCK2, UCP2, UCP3, UFD1, UFSP2,
UGCG, UGGT1, UGP2, UGT1A1, UGT2B7, UHRF2, UIMC1, ULK1, ULK3, ULK4, UNK, UOX, UPF1, UPF2, UPF3B, UPRT, UQCC6, UQCRC2, UQCRFS1, UQCRH, UQCRQ, URB1, URB1-DT, URGCP-MRPS24, UROD,
UROS, USF1, USO1, USP11, USP13, USP14, USP15, USP18, USP21, USP25, USP3, USP39, USP40, USP45, USP47, USP48, USP49, USP51, USP53, USP6NL, USP7, USP8, USP9X, UTP15, UTP18,
UTP23, UTP25, UTP3, UTP4, UTRN, UTS2B, UVRAG, UXS1, VAMP4, VAMP5, VAMP8, VANGL1, VANGL2, VAPA, VASP, VAT1, VBP1, VCF1, VCP, VCPIP1, VDAC2, VDAC3, VDR, VEZT, VILL,
VIM, VIPAS39, VIRMA, VMA22, VMAC, VMP1, VOPP1, VPS13B, VPS26A, VPS29, VPS33B, VPS35, VPS35L, VPS37A, VPS4A, VPS50, VPS54, VPS72, VPS9D1, VRK1, VRK2, VSIG1, VTI1A, VTRNA1-1, VTRNA1-2,
VTRNA1-3, VTRNA2-1, VWA1, VWA5A, WASF1, WASF2, WASHC4, WASL, WBP11, WBP1L, WBP2, WDCP, WDFY2, WDFY3, WDFY3-AS2, WDHD1, WDPCP, WDR1, WDR12, WDR13, WDR19, WDR24, WDR26, WDR27, WDR33,
WDR35, WDR41, WDR44, WDR45, WDR55, WDR5B, WDR6, WDR62, WDR7, WDR73, WDR74, WDR77, WDR81, WDR89, WDSUB1, WEE1, WHRN, WIPF2, WIPI1, WNK1, WNK4, WNT5B, WRAP53, WRN, WSB2,
WT1, WT1-AS, WWOX, WWP1, WWP2, XAB2, XIST, XK, XPC, XPNPEP3, XPO1, XPO4, XPO5, XPO6, XPO7, XPOT, XRCC2, XRCC4, XRCC6, YAE1, YARS1, YBX1, YDJC, YEATS2, YES1,
YIF1B, YIPF1, YIPF2, YIPF3, YJU2, YJU2B, YME1L1, YOD1, YPEL1, YPEL2, YPEL4, YPEL5, YTHDF2, YWHAB, YWHAE, YWHAG, YWHAZ, YY1, YY1AP1, ZBED1, ZBED11, ZBED5, ZBTB10, ZBTB11, ZBTB2,
ZBTB37, ZBTB39, ZBTB4, ZBTB42, ZBTB44, ZBTB49, ZBTB5, ZBTB6, ZBTB7B, ZC2HC1C, ZC3H10, ZC3H12A, ZC3H12C, ZC3H15, ZC3H4, ZC3H6, ZC3H7A, ZC3HAV1, ZC3HC1, ZCCHC10, ZCCHC14, ZCCHC24, ZCCHC8, ZCCHC9, ZCRB1,
ZCWPW1, ZDHHC2, ZDHHC4, ZDHHC5, ZDHHC6, ZEB1, ZEB1-AS1, ZEB2, ZEB2-AS1, ZFAND2A, ZFAND3, ZFAND5, ZFAS1, ZFAT, ZFC3H1, ZFP28, ZFP30, ZFP36L1, ZFP69B, ZFP91, ZFP91-CNTF, ZFR, ZFYVE26, ZFYVE28, ZFYVE9,
ZGLP1, ZGRF1, ZHX1-C8orf76, ZKSCAN2, ZKSCAN3, ZKSCAN4, ZKSCAN5, ZMAT2, ZMPSTE24, ZMYM3, ZMYM6, ZMYND8, ZNF136, ZNF143, ZNF146, ZNF160, ZNF165, ZNF175, ZNF181, ZNF195, ZNF20, ZNF207, ZNF214, ZNF219, ZNF222,
ZNF225, ZNF226, ZNF229, ZNF233, ZNF235, ZNF236, ZNF24, ZNF248, ZNF251, ZNF263, ZNF267, ZNF271P, ZNF274, ZNF276, ZNF280A, ZNF280B, ZNF280D, ZNF281, ZNF286A, ZNF3, ZNF300, ZNF317, ZNF32-AS3, ZNF324, ZNF326,
ZNF335, ZNF33B, ZNF346, ZNF366, ZNF367, ZNF37A, ZNF37BP, ZNF384, ZNF394, ZNF396, ZNF397, ZNF398, ZNF407, ZNF408, ZNF410, ZNF414, ZNF420, ZNF425, ZNF426, ZNF43, ZNF431, ZNF432, ZNF436, ZNF438, ZNF440,
ZNF444, ZNF446, ZNF473CR, ZNF48, ZNF480, ZNF484, ZNF488, ZNF490, ZNF496, ZNF500, ZNF501, ZNF512, ZNF512B, ZNF513, ZNF514, ZNF530, ZNF543, ZNF544, ZNF552, ZNF555, ZNF557, ZNF559, ZNF559-ZNF177, ZNF561, ZNF564,
ZNF565, ZNF566, ZNF569, ZNF570, ZNF582, ZNF584, ZNF585A, ZNF587, ZNF589, ZNF592, ZNF595, ZNF608, ZNF614, ZNF624, ZNF626, ZNF638, ZNF646, ZNF655, ZNF664, ZNF664-RFLNA, ZNF668, ZNF669, ZNF678, ZNF684, ZNF687,
ZNF688, ZNF689, ZNF691, ZNF695, ZNF697, ZNF706, ZNF713, ZNF718, ZNF724, ZNF732, ZNF74, ZNF740, ZNF747, ZNF749, ZNF75A, ZNF76, ZNF764, ZNF770, ZNF771, ZNF774, ZNF775, ZNF778, ZNF782, ZNF785, ZNF79,
ZNF791, ZNF792, ZNF799, ZNF81, ZNF815P, ZNF839, ZNF846, ZNF850, ZNF862, ZNF92, ZNFX1, ZNHIT1, ZNHIT2, ZNHIT3, ZP3, ZRANB2, ZRANB3, ZSCAN12, ZSCAN2, ZSCAN30, ZSCAN31, ZSWIM4, ZSWIM8, ZWILCH, ZWINT,
ZYG11A, ZZZ3
